Organism: Mus musculus
Source: Gene Ontology annotations
Aspect: molecular function
Evidence codes: IEA electronic annotation; ISO sequence orthology; ISS sequence or structural similarity

Genes annotated directly (2):
- Cbr1 (carbonyl reductase 1): enables, IEA; ISS; ISO
- Cbr1b (carbonyl reductase 1B): enables, ISO

GO term: 15-hydroxyprostaglandin dehydrogenase (NADP+) activity
Catalysis of the reaction: NADP+ + prostaglandin E(1) = 15-dehydro-prostaglandin E1 + H+ + NADPH.
Identifier: GO:0047021
Parent terms: is a oxidoreductase activity, acting on the CH-OH group of donors, NAD or NADP as acceptor
